# Golgi to transport vesicle transport (GO:0055108)

Organism: Mus musculus
Source: miEAA, GO Annotations indirect mature

microRNAs (1):
- mmu-miR-26a-5p
